positive regulation of flagellated sperm motility involved in capacitation
Homo sapiens, Gene Ontology annotations

The process in which the controlled movement of a flagellated sperm cell is initiated as part of the process required for flagellated sperm to reach fertilization competence.

Identifier: GO:0060474
Parent terms: is a reproductive process; is a positive regulation of flagellated sperm motility; part of sperm capacitation
Aspect: biological process
Evidence codes: IBA biological aspect of ancestor; IDA direct assay; IEA electronic annotation; IMP mutant phenotype; ISS sequence or structural similarity

Genes annotated directly (3):
- CCR6 (C-C motif chemokine receptor 6): involved in, IDA PMID:23765988; IEA
- DEFB1 (defensin beta 1): involved in, IMP PMID:25122636
- IQCF1 (IQ motif containing F1): involved in, ISS; IBA; IEA
